# Adult T cell leukemia

Organism: Homo sapiens
Source: miEAA, MNDR precursor

microRNAs (18):
hsa-mir-142, hsa-mir-150, hsa-mir-155, hsa-mir-16-1, hsa-mir-16-2, hsa-mir-17, hsa-mir-18a, hsa-mir-19a, hsa-mir-19b-1, hsa-mir-19b-2, hsa-mir-203a, hsa-mir-205, hsa-mir-20a, hsa-mir-326, hsa-mir-451a, hsa-mir-663a, hsa-mir-92a-1, hsa-mir-92a-2
